Organism: Mus musculus
Source: miEAA, miRWalk GO mature

microRNAs (18):
- mmu-miR-124-3p
- mmu-miR-19b-3p
- mmu-miR-143-3p
- mmu-miR-223-3p
- mmu-miR-362-5p
- mmu-miR-541-5p
- mmu-miR-375-3p
- mmu-miR-181a-5p
- mmu-miR-30e-5p
- mmu-miR-34b-5p
- mmu-let-7b-5p
- mmu-miR-145a-5p
- mmu-miR-301b-3p
- mmu-miR-17-5p
- mmu-miR-136-5p
- mmu-miR-324-3p
- mmu-miR-26a-5p
- mmu-miR-340-5p

microRNA set: GO0010811 positive regulation of cell substrate adhesion
